Organism: Arabidopsis thaliana
Source: Gene Ontology annotations
Aspect: molecular function
Evidence codes: IBA biological aspect of ancestor; IEA electronic annotation

Genes annotated directly (6):
- AT4G20330: enables, IBA; IEA
- AT4G21010: enables, IBA; IEA
- HAF01 (HAC13 protein (HAC13)): enables, IEA; IBA
- HAF2 (histone acetyltransferase of the TAFII250 family 2): enables, IEA; IBA
- TAF6B (TBP-ASSOCIATED FACTOR 6B): contributes to, IBA | enables, IEA
- TAFII59 (TATA BOX ASSOCIATED FACTOR II 59): contributes to, IBA | enables, IEA

Genes annotated directly: enables, IBA (14):
PBRP, NF-YC11, pBRP2, AT3G10330, TFIIB, TBP2, TBP1, AT4G17020, AT1G18340, RAP74, AT4G24440, GTF2H2, AT4G10680, AT5G19490

Genes annotated directly: contributes to, IBA (9):
TAF11, TAF11b, TAF2, TAF4, TAF4B, TAF5, TAF7, TAFII15, TAFII21

GO term: RNA polymerase II general transcription initiation factor activity
A general transcription initiation factor activity that contributes to transcription start site selection and transcription initiation of genes transcribed by RNA polymerase II. The general transcription factors for RNA polymerase II include TFIIB, TFIID, TFIIE, TFIIF, TFIIH and TATA-binding protein (TBP). In most species, RNA polymerase II transcribes all messenger RNAs (mRNAs), most untranslated regulatory RNAs, the majority of the snoRNAs, four of the five snRNAs (U1, U2, U4, and U5), and other small noncoding RNAs. For some small RNAs there is variability between species as to whether it is transcribed by RNA polymerase II or RNA polymerase III. However there are also rare exceptions, such as Trypanosoma brucei, where RNA polymerase I transcribes certain mRNAs in addition to its normal role in rRNA transcription.
Identifier: GO:0016251
Synonyms: basal RNA polymerase II transcription factor activity; general RNA polymerase II transcription factor activity; GTF2 activity
Parent terms: is a general transcription initiation factor activity
